Organism: Homo sapiens
Source: miEAA, GO Annotations indirect mature

microRNAs (67):
- hsa-miR-4641
- hsa-miR-4516
- hsa-miR-505-3p
- hsa-miR-6868-3p
- hsa-miR-3667-5p
- hsa-miR-6849-3p
- hsa-miR-125b-2-3p
- hsa-miR-629-3p
- hsa-miR-4434
- hsa-miR-370-5p
- hsa-miR-519d-5p
- hsa-miR-744-5p
- hsa-miR-34a-5p
- hsa-miR-500a-5p
- hsa-miR-2113
- hsa-miR-6832-3p
- hsa-miR-6867-3p
- hsa-miR-3911
- hsa-let-7c-5p
- hsa-miR-5703
- hsa-let-7b-5p
- hsa-miR-644a
- hsa-miR-6512-3p
- hsa-miR-4659a-3p
- hsa-miR-7113-3p
- hsa-miR-454-5p
- hsa-miR-515-5p
- hsa-miR-5189-3p
- hsa-miR-1193
- hsa-miR-6875-3p
- hsa-miR-758-3p
- hsa-miR-1248
- hsa-miR-149-5p
- hsa-miR-5010-3p
- hsa-miR-652-5p
- hsa-miR-455-3p
- hsa-miR-5695
- hsa-miR-519e-5p
- hsa-miR-1237-3p
- hsa-miR-96-5p
- hsa-miR-4531
- hsa-miR-1255b-5p
- hsa-miR-3650
- hsa-miR-6770-5p
- hsa-miR-4713-5p
- hsa-miR-4287
- hsa-miR-4457
- hsa-miR-335-5p
- hsa-miR-493-3p
- hsa-miR-4659b-3p
- hsa-miR-6744-5p
- hsa-miR-4469
- hsa-miR-6867-5p
- hsa-miR-382-3p
- hsa-miR-1255a
- hsa-miR-5586-5p
- hsa-miR-211-5p
- hsa-miR-147a
- hsa-miR-186-5p
- hsa-miR-513b-5p
- hsa-miR-3974
- hsa-miR-6835-3p
- hsa-miR-6720-5p
- hsa-miR-4685-3p
- hsa-miR-204-5p
- hsa-miR-7847-3p
- hsa-miR-574-5p

microRNA set: proximal dendrite (GO:1990635)
